HP_ABNORMAL_PUPILLARY_LIGHT_REFLEX
Homo sapiens, MSigDB 2026.2.Hs, Human Phenotype Ontology

Abnormal pupillary light reflex. An abnormality of the reflex that controls the diameter of the pupil, in response to the intensity of light that falls on the retina of the eye. [https://orcid.org/0000-0002-0736-9199]

Exact source: HP:0007695

Members (54):
AIMP1, AIPL1, ALMS1, ATF6, CABP4, CEP290, CHRM3, CHRNA3, CNGA3, CNGB3, COL13A1, COL18A1, COL25A1, COLQ, CRB1, CRX, FDXR, GALC, GDF6, GNAT2, GUCY2D, IFT140, IMPDH1, IQCB1, KCNJ13,
KIF21A, KLC4, LAMB2, LCA5, LRAT, MPZ, NMNAT1, OTX2, PCYT1A, PDE6C, PDE6H, PHOX2A, PMP22, PRPH2, PRPS1, PSAP, RD3, RDH12, RPE65, RPGR, RPGRIP1, SH3TC2, SPATA7, TUBA1A, TUBB2B,
TUBB3, TUBB4B, TULP1, USP45
